abnormal polar trophectoderm morphology
Mus musculus, Mouse Genome Informatics, Mammalian Phenotype annotations of single-gene genotypes

any structural anomaly of the trophectoderm portion that surrounds the inner cell mass (ICM); unlike mural trophectoderm cells which stop proliferating and become large polyploid cells (the primary trophoblastic giant cells) by endoreduplication, polar trophectoderm cells remain diploid, continue to proliferate and give rise to both the ectoplacental cone and the extraembryonic ectoderm

Identifier: MP:0012056
Parent terms: is a abnormal trophectoderm morphology
Child terms with annotated genes: abnormal ectoplacental cone morphology (36)

Genes whose perturbation gives this phenotype (1):
- Mapk1 (mitogen-activated protein kinase 1): Mapk1<tm1Melo>/Mapk1<tm1Melo> PMID:14502223

Further genes annotated to more specific terms (35):
Gnpnat1, Thbd, Dhx9, Cr1l, Rtel1, Smad4, Fbxl5, Hemk2, Ets2, Dnmt3l, Lama1, t, Cxxc1, Mtor, Tsix, Chm, Map2k1, Bptf, Erf, Ptbp1, Pou2f1, Hand1, Sox2, Tfap2c, Nf2,
Tfdp1, Aurkb, Terf1, Nodal, Prl4a1, Pnpla6, Smad2, Ppp1r8, Rangap1, Atad3a
